Organism: Rattus norvegicus
Source: miEAA, GO Annotations indirect mature

microRNAs (9):
- rno-miR-21-5p
- rno-miR-144-3p
- rno-miR-26a-5p
- rno-miR-212-3p
- rno-miR-21-3p
- rno-miR-26b-5p
- rno-miR-351-5p
- rno-miR-132-3p
- rno-miR-216a-5p

microRNA set: inositol phosphate catabolic process (GO:0071545)
